Oligodendrocytes
Homo sapiens, PanglaoDB

Organ: Brain
Germ layer: Ectoderm

Canonical markers (88):
CREB5 SEC14L5 PNPLA2 CLDN14 HEPACAM ADAMTS4 ENPP6 VLDLR EFNB3 DPY19L1 ARRDC2 BCAS1 TMEM125 FA2H NFE2L3 KLHL2 ITGB4 ASPA MBP ENPP2 GPR62 TSPAN15 GPR37 BACE1 ST18
CNTF PRKCZ MAG HDAC11 MOG MYRF OMG SOX10 TF SGK3 KIF6 MCAM SP7 EML1 DUSP15 EPHB1 NINJ2 GAMT CLDN11 S1PR5 ELOVL7 HAPLN2 SLC25A38 KLK6 TYRO3
POU3F1 DDC FASN SOX8 TMEM278 SLC25A29 NIPAL4 GJB1 PLLP OPALIN ARSG OLIG1 GALC PEX5L NKX6-2 PLEKHH1 NPC1 FGFR2 ZDHHC9 PTGDS GJC2 GJC3 OLIG3 PDE8A SGK2
ANLN PLP1 DBNDD2 IL33 KIF13B TMEM163 TMEM63A OLIG2 ERMN ITPR2 SEMA4D SLC25A19 MYO1D
